Organism: Homo sapiens
Source: Harmonizome dataset GO Biological Process Annotations 2023
Set type: biological process
Association: gene-biological process associations from curated gene annotations
Measurement: association by literature curation

Genes (35):
ABRAXAS1, ATXN7, ATXN7L3, BABAM1, BABAM2, BARD1, BRCA1, DEPDC1B, ENY2, KAT2A, KAT2B, MPND, SF3B3, SF3B5, SGF29, SUPT20H, SUPT3H, SUPT7L, TADA2B, TADA3, TAF10, TAF12, TAF2, TAF4, TAF5,
TAF5L, TAF6, TAF6L, TAF7, TAF9, TMEM98, TRRAP, UIMC1, USP22, USP3

Gene set: histone deubiquitination
The modification of histones by removal of ubiquitin groups. (Gene Ontology, GO_0016578)
Link: http://amigo.geneontology.org/amigo/term/GO_0016578
